Organism: Homo sapiens
Source: Enrichr library BioPlex 2017
Set type: proteins that physically interact with the named protein or belong to its complex
Resource: http://bioplex.hms.harvard.edu/

Genes (12):
GPAA1 MRPL38 MUC20 MYADM PDCD1 PDE4DIP SNRNP27 TBC1D22B TGOLN2 THTPA TSPAN2 YAF2

Gene set: ARF6
